Organism: Homo sapiens
Source: miEAA, miRTarBase mature

microRNAs (61):
- hsa-miR-3714
- hsa-miR-3689a-3p
- hsa-miR-4646-5p
- hsa-miR-6765-3p
- hsa-let-7b-3p
- hsa-miR-4768-3p
- hsa-miR-4666a-3p
- hsa-miR-490-3p
- hsa-miR-887-5p
- hsa-miR-377-5p
- hsa-miR-98-3p
- hsa-miR-149-3p
- hsa-miR-6516-5p
- hsa-miR-3689b-3p
- hsa-miR-6788-5p
- hsa-miR-544b
- hsa-miR-2467-3p
- hsa-miR-7851-3p
- hsa-miR-940
- hsa-miR-6893-5p
- hsa-miR-3913-5p
- hsa-miR-3689c
- hsa-miR-1273h-5p
- hsa-miR-30b-3p
- hsa-let-7f-1-3p
- hsa-miR-4537
- hsa-miR-6785-5p
- hsa-miR-30c-2-3p
- hsa-miR-1227-3p
- hsa-miR-6883-5p
- hsa-miR-3665
- hsa-miR-6828-5p
- hsa-miR-6808-5p
- hsa-miR-4433a-3p
- hsa-miR-4747-5p
- hsa-miR-30c-1-3p
- hsa-miR-455-3p
- hsa-miR-450a-1-3p
- hsa-miR-6771-3p
- hsa-miR-6799-5p
- hsa-miR-3622a-3p
- hsa-miR-4728-5p
- hsa-miR-300
- hsa-miR-4257
- hsa-miR-6499-3p
- hsa-miR-3675-3p
- hsa-miR-4684-5p
- hsa-miR-7106-5p
- hsa-miR-6779-5p
- hsa-miR-4736
- hsa-miR-381-3p
- hsa-miR-204-3p
- hsa-miR-6513-5p
- hsa-miR-6780a-5p
- hsa-miR-3165
- hsa-miR-6086
- hsa-miR-7162-3p
- hsa-miR-5196-5p
- hsa-miR-3122
- hsa-miR-3622b-3p
- hsa-let-7a-3p

microRNA set: MYOM2
